Organism: Homo sapiens
Source: Enrichr library UK Biobank GWAS v1
Set type: genes mapped to variants associated with a trait
Resource: https://www.ukbiobank.ac.uk/tag/gwas/

Genes (14):
- DIAPH3 (diaphanous related formin 3)
- RERGL (RERG like)
- KCNIP4 (potassium voltage-gated channel interacting protein 4)
- KCNN1 (potassium calcium-activated channel subfamily N member 1)
- NEGR1 (neuronal growth regulator 1)
- NUDT14 (nudix hydrolase 14)
- ARFGEF2 (ARF guanine nucleotide exchange factor 2)
- GBE1 (1,4-alpha-glucan branching enzyme 1)
- POU3F3 (POU class 3 homeobox 3)
- PRKRIP1 (PRKR interacting protein 1)
- TRPS1 (transcriptional repressor GATA binding 1)
- DPYD (dihydropyrimidine dehydrogenase)
- MMS22L (MMS22 like, DNA repair protein)
- BHLHE22 (basic helix-loop-helix family member e22)

Gene set: Frequency of friend/family visits 1031
